# PAK4 (p21 (RAC1) activated kinase 4)

Organism: Homo sapiens
Source: KEA3, PIPs library
Content: binding partners predicted by PIPs

Interacting proteins (21):
BCAR1, CBL, CBLB, CCNB1, CFL2, CTTN, HDAC1, INSR, KIT, PDGFRA, PDGFRB, PDLIM5, RAC2, RAC3, RAF1, SHC3, SOS1, STAT5A, WAS, WASL, WIPF1
